larval longitudinal connective
Drosophila melanogaster, FlyBase phenotype annotations (phenotypic class, or the anatomical structure affected)

Larval connective that extends in an anterior-posterior direction along the larval ventral nerve cord. These tracts continue forward into the subesophageal zone and bend laterally following the outline of the esophageal foramen (Hartenstein et al., 2018). They then converge, with their fibers forming a complex system of anastomoses before continuing into tracts of the supraesophageal ganglion (Hartenstein et al., 2017).

Identifier: FBbt:00001103
Synonyms: embryonic/larval longitudinal connective; longitudinal tract of ventral nerve cord; ventral nerve connective
Parent terms: is a connective; is a neuron projection bundle of larval ventral nerve cord
Child terms with annotated genes: intermediate longitudinal fascicle (7); medial longitudinal fascicle (9); lateral longitudinal fascicle (10)

Genes whose perturbation gives this phenotype (121):
- Abl (Abl tyrosine kinase): Abl<1> PMID:9552168; Abl<1> PMID:12441051; Abl<1> PMID:10069335; 7 more
- abof (about face): abof<1> PMID:7646885
- abs (abstrakt): abs<04505> PMID:10704843; abs<II-F1> PMID:10704843
- AGO1 (Argonaute-1): AGO1<k08121> (germline clone) PMID:11318874
- alpha-Spec (alpha Spectrin): α-Spec<E2-26> PMID:10328928
- alphaTub67C (alpha-Tubulin at 67C): αTub67C<Tom-3a> (maternal effect) PMID:9490633
- ap (apterous): ap<P44> PMID:9729499
- arm (armadillo): arm<8> PMID:9635189
- Atg1 (Autophagy-related 1): Atg1<EP3348> PMID:18636236; Atg1<unspecified> PMID:19056884
- beta-Spec (beta Spectrin): β-Spec<unspecified> PMID:17215305; β-Spec<unspecified> PMID:9895324; β-Spec<S012> PMID:17215305
- brk (brinker): brk<F124> PMID:10727857
- Ca-alpha1D (Ca[2+]-channel protein alpha[[1]] subunit D): Ca-α1D<AR66> PMID:9539432
- CadN (Cadherin-N): CadN<M19> PMID:9247265
- chic (chickadee): chic<221> PMID:11257611; chic<sand-1> PMID:11257611
- chs: chs<unspecified> PMID:10328928
- comm (commissureless): comm<unspecified> PMID:17565966; comm<8> PMID:10751187; comm<Δe39> (embryonic stage 16) PMID:20570941
- csw (corkscrew): csw<5> (germline clone) PMID:8948575
- ctp (cut up): ctp<e73> PMID:8898210
- CycA (Cyclin A): CycA<unspecified> PMID:10328928
- Cyfip (Cytoplasmic FMR1 interacting protein): Cyfip<85.1> PMID:12818175
- D (Dichaete): D<r11> PMID:9735360; D<r72> PMID:9735360; D<3> PMID:9735360
- dib (disembodied): dib<unspecified> PMID:12676319
- dock (dreadlocks): dock<13421> (maternal effect) PMID:10068645; dock<13421> PMID:10068645; dock<04723> PMID:14527437; 2 more
- dode (dorsal deviant): dode<1> PMID:7646885
- Dr (Drop): Dr<ltt-EMS> PMID:9043082; Dr<ltt-4-D> PMID:9043082; Dr<ltt-5-A> PMID:9043082; 3 more
- Dscam1 (Down syndrome cell adhesion molecule 1): Dscam1<3.31.8> PMID:17851526; Dscam1<10.27.25> PMID:17851526; Dscam1<1> PMID:10892653; 1 more
- Egfr (Epidermal growth factor receptor): Egfr<f1> PMID:1576953; Egfr<unspecified> PMID:10328928; Egfr<JE1> PMID:2226203
- emc (extra macrochaetae): emc<ip15> PMID:7956831
- ems (empty spiracles): ems<2> PMID:2576012
- en (engrailed): en<C> PMID:10069333; en<E> PMID:10069333
- ena (enabled): ena<GC5> PMID:7535279; ena<GC9> PMID:7535279; ena<GC1> PMID:7535279; 5 more
- foi (fear-of-intimacy): foi<B1-089> PMID:10328928; foi<B1-089> PMID:15464587
- fra (frazzled): fra<unspecified> PMID:17565966; fra<GA957> PMID:19686588; fra<GA957> PMID:10399919; 3 more
- fzr (fizzy-related): fzr<unspecified> PMID:10328928
- Galphao (G protein alpha subunit o): Gαo<007> PMID:10352022
- gcm (glial cells missing): gcm<1> (embryonic stage) PMID:7553844; gcm<1308> PMID:7553843; gcm<26> PMID:11532931; 9 more
- gkt (glaikit): Tdp1<G85> PMID:15556867
- hb (hunchback): hb<4> PMID:9436984
- Hem (HEM-protein): Hem<J1-70> PMID:10766742; Hem<C3-20> PMID:10766742; Hem<J4-48> PMID:10766742; 1 more
- Hr3 (Hormone receptor 3): Hr3<R107G> (posterior) PMID:9342356
- HSPC300 (Haematopoietic stem/progenitor cell protein 300): HSPC300<Δ54.3> (maternal effect) PMID:17894861
- hth (homothorax): hth<Meis1-P2> PMID:9463350
- InR (Insulin-like receptor): InR<327> PMID:7628438; InR<232> PMID:7628438; InR<31> PMID:7628438; 2 more
- inv (invected): inv<E> PMID:10069333
- jing (jing): jing<3> PMID:12015288; jing<3> PMID:16648585
- Kr (Kruppel): Kr<1> PMID:9025064
- Kr-h1 (Kruppel homolog 1): Kr-h1<GS-A029> PMID:14568107
- kub (kubel): kub<unspecified> PMID:10328928
- kuz (kuzbanian): kuz<e29-4> (embryonic stage 16) PMID:20570941; kuz<H143> (embryonic stage 16) PMID:20570941; kuz<unspecified> (embryonic stage 16) PMID:20570941; 2 more
- lab (labial): lab<9> PMID:11180806
- Lar (Leukocyte-antigen-related-like): Lar<5.5> PMID:8598047; Lar<13.2> PMID:8598047
- loco (locomotion defects): loco<Δ13> PMID:10079238
- logo (longitudinal gone): logo<1> PMID:8461134
- lola (longitudinals lacking): lola<1A4> PMID:11880341; lola<e76> PMID:11880341; lola<unspecified> PMID:10328928; 16 more
- loqs (loquacious): loqs<f00791> PMID:18634873
- lute (lute): lute<KG02251> (late embryonic stage) PMID:18855900
- mas (masquerade): mas<xs76> PMID:8817456; mas<x124> PMID:8817456; mas<154> PMID:8817456
- mbc (myoblast city): mbc<4.25> PMID:9808621; mbc<1.63> PMID:9808621
- mid (midline): mid<los1> PMID:7646885; mid<1> (embryonic stage) PMID:19451216; mid<B23> PMID:24927896
- mira (miranda): mira<ZZ176> PMID:9403694; mira<L44> PMID:9403694; mira<RR127> PMID:9403694
- mmy (mummy): mmy<J1201> (embryonic stage 16) PMID:16793242; mmy<slm> (embryonic stage) PMID:28634210; mmy<unspecified> PMID:10328928
- moch (mochtegern): moch<unspecified> PMID:10328928
- Mtl (Mig-2-like): Mtl<Δ> PMID:11919634
- N (Notch): N<B-8X> PMID:17157832; N<l1N-ts1> (heat sensitive) PMID:9581760
- nerfin-1 (nervous fingers 1): nerfin-1<54> PMID:15617679
- noco: noco<unspecified> PMID:10328928
- oc (ocelliless): oc<2> PMID:9521908
- pav (pavarotti): pav<unspecified> PMID:10328928
- pel (perle): pel<unspecified> PMID:10328928
- PlexA (Plexin A): PlexA<unspecified> PMID:10648238
- pnt (pointed): pnt<unspecified> PMID:10328928
- pod1 (pod1 coronin): pod1<Δ96> PMID:12948445
- Ppt1 (Palmitoyl-protein thioesterase 1): Ppt1<JF01972> (embryonic stage 16) PMID:21203506; Ppt1<JF01972> (embryonic stage 17) PMID:21203506; Ppt1<S77F> (embryonic stage 17) PMID:21203506; 1 more
- pros (prospero): pros<A63> PMID:1540176; pros<B149> PMID:11262236; pros<S8> PMID:11262236; 3 more
- Pvr (PDGF- and VEGF-receptor related): Pvr<5363> PMID:12810602
- Reph (Regulator of eph expression): Reph<k08617A> (embryonic stage) PMID:22615969; Reph<k16918> (embryonic stage) PMID:22615969; Reph<1> (embryonic stage) PMID:22615969
- repo (reversed polarity): repo<03702> (embryonic stage) PMID:22178499; repo<64> PMID:7607085
- rho (rhomboid): rho<unspecified> PMID:10328928; rho<PΔ38> PMID:8068547
- RhoGAP93B (Rho GTPase activating protein at 93B): RhoGAP93B<1> PMID:15342493
- robo1 (roundabout 1): robo1<3> PMID:11880341; robo1<3> PMID:11124116; robo1<unspecified> PMID:10399919; 22 more
- robo2 (roundabout 2): robo2<ΔIg1.4xHA> (embryonic stage) PMID:34411419; robo2<x135> PMID:11163264; robo2<unspecified> PMID:12397103; 4 more
- robo3 (roundabout 3): robo3<1> PMID:11163180; robo3<1> PMID:20206526
- run (runt): run<unspecified> PMID:9521904
- S (Star): S<1> PMID:8068547; S<unspecified> PMID:10328928
- sad (shadow): sad<unspecified> PMID:12676319
- sas (stranded at second): sas<15> (embryonic stage 16) PMID:23764287
- sbr (small bristles): sbr<mgln> PMID:11779805
- SCAR (SCAR): SCAR<k13811> (rescuable maternal effect) PMID:11854309
- schmalspur (schmalspur): schmalspur<D1-038> PMID:10328928
- Sema1a (Semaphorin 1a): Sema1a<k13702> PMID:9491983; Sema1a<unspecified> PMID:9875845
- shot (short stop): shot<3> PMID:7646885
- sim (single-minded): sim<6> PMID:2242162; sim<6> PMID:8582294; sim<J1-47> (heat sensitive) PMID:12221007; 8 more
- siz (schizo): Iqsec<U112> (embryonic stage) PMID:15148300
- sli (slit): sli<UC.MYC> (embryonic stage) PMID:32994163; sli<MYC> (embryonic stage) PMID:32994163; sli<unspecified> PMID:10328928; 26 more
- slp1 (sloppy paired 1): slp1<hs.PC> (embryonic stage 17, heat sensitive) PMID:17091489
- slp2 (sloppy paired 2): slp2<hs.PC> (embryonic stage 17, heat sensitive) PMID:17091489
- Sos (Son of sevenless): Sos<e49> PMID:10751187; Sos<x122> PMID:1846090; Sos<e2H> (embryonic stage 17) PMID:20147552
- SoxN (SoxNeuro): SoxN<U6-35> PMID:12183374
- spdo (sanpodo): spdo<K433> PMID:9550717; spdo<G104> PMID:9550717; spdo<C55> PMID:9550717
- spen (split ends): spen<poc361> (germline clone) PMID:10704397; spen<1> PMID:7646885; spen<AH393> PMID:10959845; 2 more
- spi (spitz): spi<unspecified> PMID:10328928; spi<1> PMID:10902722
- spo (spook): spo<unspecified> PMID:12676319
- Src64B (Src oncogene at 64B): Src64B<Δ540.hs.2sev> (heat sensitive) PMID:8378088; Src64B<KR.hs.2sev> (heat sensitive) PMID:8378088
- sro (shroud): sro<unspecified> PMID:12676319
- stan (starry night): stan<E45> PMID:10490098; stan<E59> PMID:10490098
- Stat92E (Signal-transducer and activator of transcription protein at 92E): Stat92E<06346> PMID:14654218
- stumps (stumps): stumps<09904b> PMID:10224263
- Syx1A (Syntaxin 1A): Syx1A<Δ6> PMID:8978057; Syx1A<Δ229> (maternal effect) PMID:8978057
- Tbce (Tubulin-binding cofactor E): Tbce<Z0241> PMID:19297412; Tbce<LH15> PMID:19297412
- tgo (tango): tgo<unspecified> PMID:10328928; tgo<A1-42> PMID:21213301; tgo<C8> PMID:21213301
- tok (tolkin): tok<Δ2-41> (embryonic stage) PMID:32994163; tok<1> (embryonic stage) PMID:32994163
- trio (trio): trio<E4.1> PMID:10798397; trio<BX1B> PMID:10798395; trio<S138606> PMID:10798395; 5 more
- ttk (tramtrack): ttk<D2-50> PMID:9199357
- tutl (turtle): tutl<ex383> PMID:19686588
- Unc-115a (Uncoordinated 115a): Unc-115a<KG03651> PMID:17505850
- Vav (Vav guanine nucleotide exchange factor): Vav<3> (embryonic stage 17) PMID:20147552; Vav<G0147> (embryonic stage 17) PMID:20147552; Vav<2> (embryonic stage 17) PMID:20147552; 1 more
- vcg: vcg<1>
- vn (vein): vn<unspecified> PMID:10902722
- vvl (ventral veins lacking): vvl<dfr-E82> (embryonic stage 14) PMID:16326080; vvl<Zm> PMID:7588073; vvl<GA3> PMID:7588073; 2 more
- wg (wingless): wg<unspecified> PMID:9635189
- wwy (wrong way): wwy<5> PMID:7646885; wwy<4> PMID:7646885; wwy<2> PMID:7646885; 3 more

Further genes annotated to more specific terms (6):
- Ced-12 (Ced-12)
- DAAM (Dishevelled Associated Activator of Morphogenesis)
- PlexB (Plexin B)
- ptc (patched)
- spg (sponge)
- Wnt5 (Wnt oncogene analog 5)
